Liver Failure
Homo sapiens, Comparative Toxicogenomics Database

Identifier: MESH:D017093

Marker or mechanism genes (3):
- F2 (coagulation factor II, thrombin): PMID 18618250
- ACADM (acyl-CoA dehydrogenase medium chain): PMID 9090694
- ATG7 (autophagy related 7): PMID 26483381

Therapeutic target genes (2):
- VEGFA (vascular endothelial growth factor A): PMID 16757304
- ORM1 (orosomucoid 1): PMID 18256743
